GO term: cell fate determination
Species: Rattus norvegicus
Database: Gene Ontology annotations
Description: The cellular developmental process involved in cell fate commitment that occurs after cell fate specification, in which a cell is irreversibly committed to a cellular developmental fate which is heritable on cell division.
Identifier: GO:0001709
Parent terms: is a cellular developmental process; part of cell fate commitment
Child terms with annotated genes: neuroblast fate determination (1); ganglion mother cell fate determination (1); glial cell fate determination (3); endodermal cell fate determination (2); mesodermal cell fate determination (1); myoblast fate determination (1); muscle cell fate determination (2); asymmetric protein localization involved in cell fate determination (1); neuron fate determination (9); cell fate determination involved in pattern specification (1); cardiac cell fate determination (4)
Aspect: biological process
Evidence codes: IEA electronic annotation; IMP mutant phenotype; ISO sequence orthology; NAS non-traceable author statement; TAS traceable author statement

Genes annotated directly (8):
- Dll1 (delta like canonical Notch ligand 1): involved in, TAS PMID:14743446
- Ptch2 (patched 2): acts upstream of or within, ISO | involved in, IEA
- Chrdl1 (chordin-like 1): involved in, IMP PMID:14684875
- Ptch1 (patched 1): acts upstream of or within, ISO | involved in, IEA
- Jag2 (jagged canonical Notch ligand 2): involved in, NAS PMID:8948600
- Dll3 (delta like canonical Notch ligand 3): involved in, TAS PMID:14743446
- Jag1 (jagged canonical Notch ligand 1): involved in, NAS PMID:9207788; NAS PMID:9268641
- Atf3 (activating transcription factor 3): involved in, TAS PMID:15990869

Genes annotated directly: acts upstream of or within, ISO (12):
- Barhl2 (BarH-like homeobox 2)
- Ctnnb1 (catenin beta 1)
- Cyp26b1 (cytochrome P450, family 26, subfamily b, polypeptide 1)
- Ebf2 (EBF transcription factor 2)
- Gata2 (GATA binding protein 2)
- Gata3 (GATA binding protein 3)
- Hoxa2 (homeobox A2)
- Nkx6-3 (NK6 homeobox 3)
- Ostn (osteocrin)
- Pax2 (paired box 2)
- Pax6 (paired box 6)
- Prox1 (prospero homeobox 1)

Further genes annotated to more specific terms (23):
Cdc42 Ntf4 Pou5f1 Bmp4 Foxg1 Lbx1 Ascl1 Tbx2 Ntf3 Otx2 Smarca4 Gata6 Wnt7a Nkx2-2 Atoh1 Sox17 Mesp1 Mef2c Isl1 Fezf2 Prrx1 Myod1 Wnt1
